Organism: Arabidopsis thaliana
Source: Gene Ontology annotations
Aspect: cellular component
Evidence codes: EXP inferred from experiment; HDA high-throughput direct assay; IBA biological aspect of ancestor; IDA direct assay; IEA electronic annotation; ISS sequence or structural similarity

Genes annotated directly (35):
- TOM20-2: located in, HDA PMID:14730085; EXP PMID:17981999; IDA PMID:31118221; IEA
- MPPalpha (mitochondrial processing peptidase alpha subunit): located in, HDA PMID:14730085
- AT3G27930 (beta-galactosidase): located in, IDA PMID:21896887
- PECT1 (phosphorylethanolamine cytidylyltransferase 1): located in, IDA PMID:21896887; IEA
- AT1G50400 (Eukaryotic porin family protein): located in, IEA; ISS
- FBA8 (Aldolase superfamily protein): located in, EXP PMID:12953116; IEA
- AT1G73980 (Phosphoribulokinase / Uridine kinase family): located in, IDA PMID:28733390; IEA
- NEET (2 iron, 2 sulfur cluster binding protein): is active in, IBA
- AT3G11070: located in, IDA PMID:21896887; IEA
- AT1G04280 (P-loop containing nucleoside triphosphate hydrolases superfamily protein): is active in, IBA | located in, IDA PMID:31554701; IEA
- HXK2 (hexokinase 2): located in, EXP PMID:12953116; IDA PMID:21896887; IEA
- PMD2 (Tropomyosin-like protein): located in, IDA PMID:21896887; EXP PMID:22147290; IEA
- AT1G26190 (Phosphoribulokinase / Uridine kinase family): located in, IDA PMID:28733390; IEA
- FAC1 (AMP deaminase, putative / myoadenylate deaminase): located in, IDA PMID:21896887
- OEP16-3: located in, EXP PMID:21841088; IEA
- UBP27 (ubiquitin-specific protease 27): located in, IDA PMID:24707813
- DGS1 (dgd1 suppressor 1): is active in, IBA | located in, IDA PMID:18208519; IDA PMID:20181751; IDA PMID:31118221; IEA
- AT1G55160 (WAS/WASL-interacting family protein): located in, IDA PMID:42018423
- AT2G19080 (metaxin-like protein): located in, IDA PMID:17981999; IEA
- TOM40: located in, HDA PMID:14730085; IDA PMID:31118221; IEA
- HKL1 (hexokinase-like 1): located in, EXP PMID:12953116; IDA PMID:21896887; IEA
- TOM20-3: located in, HDA PMID:14730085; IEA
- AT1G05270 (TraB family protein): located in, IDA PMID:21896887; IDA PMID:36163196
- LOS2 (Enolase): located in, EXP PMID:12953116; IEA
- AT1G24267 (bZIP transcription factor, putative (DUF1664)): located in, IDA PMID:21896887
- AT2G32340 (TraB family protein): is active in, IBA | located in, IDA PMID:36163196
- CKS (Nucleotide-diphospho-sugar transferases superfamily protein): located in, IDA PMID:21896887; IEA
- AT1G28540 (uncharacterized protein): colocalizes with, IDA PMID:30521026
- TIM17-2 (translocase inner membrane subunit 17-2): located in, IDA PMID:15722347; IEA
- MPPBETA (Insulinase (Peptidase family M16) protein): located in, HDA PMID:14730085
- ATHXK4 (Hexokinase): located in, IDA PMID:21896887; IEA
- BCS1 (cytochrome BC1 synthesi): located in, IDA PMID:25227923
- PMD1 (Tropomyosin-like protein): located in, EXP PMID:21896887; EXP PMID:22147290; IEA
- AT2G01460 (P-loop containing nucleoside triphosphate hydrolases superfamily protein): located in, IDA PMID:21896887
- ELM1 (fission ELM1-like protein (DUF1022)): is active in, IBA | located in, IDA PMID:18559960; IEA

Genes annotated directly: is active in, IBA | located in, IEA (20):
VDAC2, AT1G62130, AT4G28000, MIRO3, VDAC4, AT1G02890, BIGYIN, VDAC3, VDAC5, MIRO2, MIRO1, FIS1B, AT3G19740, AT5G52882, VDAC1, AT4G24860, AT4G27680, AT1G50140, DAA1, AT5G53540

Genes annotated directly: located in, IEA (16):
AT1G65820, AT5G37530, CBR, TOM7-2, HXK1, TOM5, AT4G02480, AT5G37610, AT3G05510, TOM20-1, TOM22-V, TOM20-4, TOM6, TOM22-I, AT5G41685, TOC64-V

Further genes annotated to more specific terms (4):
- AT5G05520
- AT1G47845 (hexokinase)
- HXK3 (hexokinase 3)
- HKL3 (hexokinase-like 3)

GO term: mitochondrial outer membrane
The outer, i.e. cytoplasm-facing, lipid bilayer of the mitochondrial envelope.
Identifier: GO:0005741
Synonyms: mitochondrion outer membrane; outer mitochondrial membrane; outer mitochondrion membrane
Parent terms: is a mitochondrial membrane; is a organelle outer membrane
Child terms with annotated genes: cytoplasmic side of mitochondrial outer membrane (7); outer mitochondrial membrane protein complex (15)
